RHYNS syndrome
Homo sapiens, Orphanet rare diseases and associated genes

A rare genetic, syndromic retinal disorder characterized by the association of retinitis pigmentosa, hypopituitarism, nephronophthisis, and skeletal dysplasia.

Identifier: ORPHA:140976
Parent terms: is a Genetic cystic renal disease; is a Rare disorder with progressive generalized retinal disorder as a major feature; is a Renal ciliopathy; is a Rare disorder potentially indicated for kidney transplant

Associated genes (1):
- TMEM67 (transmembrane protein 67): disease-causing germline mutation(s), PMID:29891882
